COPI coating of Golgi vesicle
Mus musculus, Gene Ontology annotations

The addition of COPI proteins and adaptor proteins to Golgi membranes during the formation of transport vesicles, forming a vesicle coat.

Identifier: GO:0048205
Synonyms: COPI coating of Golgi-derived vesicle
Parent terms: is a Golgi transport vesicle coating; part of COPI-coated vesicle budding
Aspect: biological process
Evidence codes: IBA biological aspect of ancestor; IEA electronic annotation; ISO sequence orthology; ISS sequence or structural similarity

Genes annotated directly (4):
- Tmed9 (transmembrane p24 trafficking protein 9): involved in, ISS; IBA; IEA; ISO
- Gbf1 (golgi-specific brefeldin A-resistance factor 1): involved in, IEA; ISO
- Arfgap3 (ARF GTPase activating protein 3): involved in, ISS; IBA; ISO
- Arfgap2 (ARF GTPase activating protein 2): involved in, ISS; IBA; ISO; IEA
